Organism: Homo sapiens
Source: DSigDB
Evidence: ChEMBL activity

Targets (1):
- EHMT2 (euchromatic histone lysine methyltransferase 2): Potency 44668.4 nM

Compound: methimazole
